# regulation of synaptic transmission, cholinergic (GO:0032222)

Organism: Drosophila melanogaster
Source: FlyEnrichr library GO Biological Process GeneRIF Predicted zscore
Set type: genes predicted for the term from their co-expression with genes already linked to it

Genes (103):
Nrx-1, Plc21C, Pvf3, Mob2, pan, miple1, beta-Spec, shi, EndoA, GluClalpha, sdt, CaMKII, Syt1, unc80, slo, na, nSyb, Pur-alpha, bun, Alk, dsx, DopEcR, Appl, Pdp1, Cow,
hiw, Khc-73, Cadps, mei-P26, Nep3, RhoGAP100F, Rbp, Galphao, Ten-a, shot, Pi4KIIIalpha, mGluR, Fife, Fur1, lap, sgg, csw, tutl, cpx, shakB, Mhcl, Sh, fred, Actbeta, alpha-Spec,
nwk, unc-13, Pka-C1, Oamb, Snap25, Syx1A, ps, Dab, Ace, unc-104, brp, pHCl-1, cmpy, Nlg2, Nlg3, CASK, unc79, trio, cpo, Nf1, Syt4, sky, Octalpha2R, rut, syd,
pigs, Dap160, Ddc, Syn, 5-HT1A, 5-HT2B, Gfrl, Shal, dlg1, Schip1, Nmdar1, bchs, futsch, Ggamma1, pre-mod(mdg4)-AD, 2mit, Ca-alpha1D, NaCP60E, Sema1a, Lar, Dop1R2, Rab3, dnc, rg, Pde6,
Hs3st-A, Dscam2, rdgB
